Organism: Xenopus tropicalis
Source: Gene Ontology annotations
Aspect: biological process
Evidence codes: IBA biological aspect of ancestor; IEA electronic annotation; ISS sequence or structural similarity

Genes annotated directly (2):
- cfap20 (cilia and flagella associated protein 20): acts upstream of or within, ISS | involved in, IBA
- gas2l2 (growth arrest specific 2 like 2): acts upstream of or within, IEA

GO term: regulation of cilium beat frequency involved in ciliary motility
Any process that modulates the frequency of cilium beating involved in ciliary motility.
Identifier: GO:0060296
Parent terms: is a regulation of cilium beat frequency; is a regulation of cilium movement involved in cell motility; is a regulation of biological quality
